Structure: lobula columnar neuron LC8
Species: Drosophila melanogaster
Database: Alliance of Genome Resources curated wild-type expression
Description: An extrinsic columnar neuron that branches multiple times in layers 5 and 4 and forms a broad arborization in layer 3 with both bleb-type and fine terminals. It is a glutamatergic neuron (Raghu and Borst, 2011).
Identifier: FBbt:00003878
Synonyms: LC8; lobula columnar neuron Lcn8; lobular columnar neuron Lcn8
Parent terms: is a lobula columnar neuron; is a adult glutamatergic neuron

Genes expressed here (1):
- VGlut (Vesicular glutamate transporter): (adult stage, in situ reporter) PMID:21573163
